Organism: Mus musculus
Source: miEAA, miRPathDB GO Biological process mature

microRNAs (12):
- mmu-miR-23a-3p
- mmu-miR-135a-5p
- mmu-miR-449b
- mmu-miR-34a-5p
- mmu-miR-449c-5p
- mmu-miR-135b-5p
- mmu-miR-511-5p
- mmu-miR-532-5p
- mmu-miR-34c-5p
- mmu-miR-449a-5p
- mmu-miR-582-5p
- mmu-miR-23b-3p

microRNA set: branch elongation involved in mammary gland duct branching
